Organism: Sus scrofa
Source: Gene Ontology annotations
Aspect: biological process
Evidence codes: IBA biological aspect of ancestor; IEA electronic annotation

Genes annotated directly (2):
- GSTCD (glutathione S-transferase C-terminal domain containing): involved in, IBA; IEA
- S100A9 (S100 calcium binding protein A9): involved in, IBA

Genes annotated directly: involved in, IEA (4):
- THBS1 (thrombospondin 1)
- VNN1 (vanin 1)
- SCN11A (sodium voltage-gated channel alpha subunit 11)
- NFKBIZ (NFKB inhibitor zeta)

Further genes annotated to more specific terms (1):
TNF

GO term: chronic inflammatory response
Inflammation of prolonged duration (weeks or months) in which active inflammation, tissue destruction, and attempts at repair are proceeding simultaneously. Although it may follow acute inflammation, chronic inflammation frequently begins insidiously, as a low-grade, smoldering, often asymptomatic response.
Identifier: GO:0002544
Parent terms: is a inflammatory response
Child terms with annotated genes: chronic inflammatory response to antigenic stimulus (1)
